Organism: Xenopus laevis
Source: Gene Ontology annotations
Aspect: biological process
Evidence codes: IMP mutant phenotype; IPI physical interaction

Genes annotated directly (2):
- sfrp5.L (secreted frizzled-related protein 5 L homeolog): acts upstream of or within, IMP PMID:18981481; IPI with wnt11b.L PMID:18981481
- sox17a.L (SRY-box 17 alpha L homeolog): acts upstream of or within, IMP PMID:12591603

Further genes annotated to more specific terms (2):
dnm2.L, rab11a.L

GO term: foregut morphogenesis
The process in which the anatomical structures of the foregut are generated and organized.
Identifier: GO:0007440
Parent terms: is a anatomical structure morphogenesis; part of digestive tract morphogenesis
Child terms with annotated genes: embryonic foregut morphogenesis (3)
